Organism: Homo sapiens
Source: Harmonizome dataset GO Biological Process Annotations 2025
Set type: biological process
Association: gene-biological process associations from curated gene annotations
Measurement: association by literature curation

Genes (17):
ADRB2, UVRAG, SMCR8, ATG5, PHF23, FYCO1, CLEC16A, TBC1D25, CLN3, TECPR1, UBQLN4, IRGM, ATG12, TMEM39A, RUBCN, CALCOCO2, TOM1

Gene list: regulation of autophagosome maturation
Link: http://amigo.geneontology.org/amigo/term/GO:1901096
